# MHC class Ib protein complex (GO:0032398)

Organism: Mus musculus
Source: miEAA, GO Annotations indirect mature

microRNAs (39):
- mmu-miR-5127
- mmu-miR-152-3p
- mmu-miR-181d-5p
- mmu-miR-291b-5p
- mmu-miR-3110-5p
- mmu-miR-150-5p
- mmu-miR-335-5p
- mmu-miR-509-5p
- mmu-miR-486b-5p
- mmu-miR-486a-5p
- mmu-miR-148a-3p
- mmu-miR-3473c
- mmu-miR-181c-5p
- mmu-miR-148b-3p
- mmu-miR-181b-5p
- mmu-miR-291a-5p
- mmu-miR-324-3p
- mmu-miR-1960
- mmu-miR-302d-3p
- mmu-miR-712-5p
- mmu-miR-302b-3p
- mmu-miR-674-5p
- mmu-miR-378a-3p
- mmu-miR-291a-3p
- mmu-miR-328-3p
- mmu-miR-673-3p
- mmu-miR-3074-1-3p
- mmu-miR-331-3p
- mmu-miR-295-3p
- mmu-miR-409-3p
- mmu-miR-1968-5p
- mmu-miR-105
- mmu-miR-3473d
- mmu-miR-294-3p
- mmu-miR-5125
- mmu-miR-3058-5p
- mmu-miR-126a-5p
- mmu-miR-181a-5p
- mmu-miR-302a-3p
